Transcription factor: ST18 (ST18 C2H2C-type zinc finger transcription factor)
Species: Homo sapiens
Database: ChEA3, GTEx co-expression library
Content: the 300 genes whose expression follows the factor's most closely across GTEx samples

Co-expressed genes (300):
MAP6D1, PTPRD, CNTNAP4, SYT9, NIPAL3, SLAIN1, RUFY2, ZNF536, CNTN2, GALNT13, ARHGAP21, CLASP2, SEPTIN8, FAM131B, NACAD, FEZ1, PACS2, DNM3, DPYSL5, MOG, MAP7, KLHL32, ELAVL3, AGPAT4, NKAIN2,
LANCL1, ERMN, GPR62, TRIM2, MAG, NKX2-2, CLDND1, TMEM144, UGT8, MBP, HAPLN2, STMN4, TMEM151A, PLP1, JAKMIP3, MTCL3, MOBP, ABCA2, GPR37, FMNL2, TBC1D12, AMER2, PCDHA1, MVB12B, TMC7,
ANLN, NIPA1, SEPTIN4, MTMR7, PACC1, FAM131C, APLP1, CARNS1, RASGRF1, COLGALT2, CORO2B, GRIA4, TMTC4, PAQR4, NKX6-2, SLC5A11, TUBB4A, SYNJ2, PAQR6, GPR137C, LINC01445, SPOCK3, LLGL1, LINC01630, LINC00609,
DIP2B, SCRN1, ARFGEF3, RAB3IP, CNDP1, APBB1, ZFYVE16, JAKMIP2, LINC01877, CDR2L, PXK, DBNDD2, PLEKHB1, CALN1, SMIM13, KCNJ9, ATG4C, MTURN, LINC03122, GJC2, CNP, BTBD3, WSCD1, MEGF11, SKA2,
CHADL, MPP2, BCAS1, ENOPH1, RNF220, ROGDI, PKP4, PEX5L, RAPGEF5, EPB41L3, TMEM278, C12orf76, IGSF8, C10orf90, PAQR8, PRR18, FGF20, ADAM22, GFAP, TMEM235, FRMD5, KCNK10, HDHD2, PPM1H, TTYH2,
KIF6, CCP110, LDLRAD4, CDK18, FAHD2CP, TUBA1A, PIP4K2A, TCEAL7, ANK3, KCTD8, LRRC63, CHN2, ADARB2, KLC1, DNAJC6, SANBR, C14orf132, IGIP, DPYSL2, ZDHHC14, MYT1, GPR158, OTUD7A, SEC14L5, MARCKSL1,
NTM, LMCD1-AS1, ASPHD1, GMFB, DSCAML1, TRPM3, FA2H, PURG, APBA2, SLC7A14, PVALEF, LHPP, LINC00641, S100B, NALCN, TRIM9, RNF144A, SLC44A1, TRIM46, PAX6, KIAA0408, SIRT2, VSTM2B, FSTL5, BEND6,
SHTN1, PDZD7, LINC01102, KCND2, CNTN1, DNAJB2, SLCO1A2, NRXN2, SYNDIG1, NHLH2, MEGF10, TMEFF1, VSX1, LINC02226, ATP6V1G2, TULP4, PCBP4, DTNB, TP53INP2, KCNJ10, ARHGAP22, SPOCK1, TTLL7, PAFAH1B2, PHACTR3,
PRRG1, CEP97, CA10, PAAF1, TMEM178A, QDPR, SALL2, TMEM132E, GAS7, UBAP1L, PDE6B, BDNF-AS, LINC00639, LGI3, CXXC5, PSRC1, RFTN2, SYT11, GPM6B, KCTD2, SEMA4D, CDK19, SERINC1, TDRKH-AS1, PRCD,
SRGAP3, SPAST, MAPRE2, RAP1GDS1, OR2L13, SSPOP, RASSF2, TRIM67, MAP1B, FAM168A, CLIP2, GRIK2, GNAZ, PEA15, ANKRD13B, RAB39B, CMTM5, FAM222A, NTM-AS1, SLC24A2, RIPPLY2, KIF5C, CEP170, ZNF708, STOX2,
PCLO, POU3F3, SEC61A2, GRM1, TRAM1L1, RAB11FIP4, FGF1, DLG1, CPB2-AS1, DIRAS2, FAM169A, IGLON5, RASGEF1C, ZIC3, FNTB, TIAM1, GPRC5B, CERCAM, TBCB, SH3GL3, GDAP1, NOVA1, CLVS2, ANKRD40, PRKACB,
RGS11, TRAK2, CCSAP, FGFR2, CACNA1B, OIP5-AS1, SMCR5, CACNG7, ABHD17B, PWAR6, DYNC1LI2, ENO2, GDF1, SPOCK2, APC2, CAMK4, ANKS1B, SYT4, LINC01608, ASIC3, EVI2A, SCN2A, RNF112, DNER, LINC01549
